microRNA set: positive regulation of phagocytosis (GO:0050766)
Species: Homo sapiens
Database: miEAA, GO Annotations indirect mature

microRNAs (482):
hsa-miR-6847-5p, hsa-miR-665, hsa-miR-6511b-5p, hsa-miR-6718-5p, hsa-miR-3125, hsa-miR-6745, hsa-miR-3179, hsa-miR-625-5p, hsa-miR-6127, hsa-miR-6760-5p, hsa-miR-4723-5p, hsa-miR-6838-3p, hsa-miR-4739, hsa-miR-142-5p, hsa-miR-6890-3p, hsa-miR-4259, hsa-miR-548am-5p, hsa-miR-6825-5p, hsa-miR-6892-3p, hsa-miR-1245b-3p, hsa-miR-431-5p, hsa-miR-3126-5p, hsa-miR-6719-3p, hsa-miR-6846-5p, hsa-miR-19a-3p,
hsa-miR-1914-3p, hsa-miR-5698, hsa-miR-4635, hsa-miR-124-3p, hsa-miR-2277-5p, hsa-miR-6777-3p, hsa-miR-372-5p, hsa-miR-4483, hsa-miR-5196-5p, hsa-miR-6769a-3p, hsa-miR-377-5p, hsa-miR-4756-5p, hsa-miR-6731-5p, hsa-miR-6742-3p, hsa-miR-5681a, hsa-miR-6783-5p, hsa-miR-4309, hsa-miR-5591-5p, hsa-miR-4763-3p, hsa-miR-4696, hsa-miR-4284, hsa-miR-516a-5p, hsa-miR-4430, hsa-miR-203a-3p, hsa-miR-3652,
hsa-miR-548h-5p, hsa-miR-4665-5p, hsa-miR-3691-3p, hsa-miR-6848-5p, hsa-miR-4744, hsa-miR-6771-3p, hsa-miR-6732-5p, hsa-miR-887-5p, hsa-miR-582-5p, hsa-miR-5010-5p, hsa-miR-129-5p, hsa-miR-8085, hsa-miR-7156-5p, hsa-miR-3118, hsa-miR-6893-5p, hsa-miR-373-5p, hsa-miR-342-3p, hsa-miR-6508-3p, hsa-miR-92a-2-5p, hsa-miR-6816-5p, hsa-miR-3160-3p, hsa-miR-548i, hsa-miR-3916, hsa-miR-4509, hsa-miR-6799-5p,
hsa-miR-4749-5p, hsa-miR-548d-5p, hsa-miR-6778-5p, hsa-miR-3177-5p, hsa-miR-6515-3p, hsa-miR-3922-5p, hsa-miR-423-3p, hsa-miR-505-3p, hsa-miR-1275, hsa-miR-5697, hsa-miR-6780a-3p, hsa-miR-149-3p, hsa-miR-1233-5p, hsa-miR-6741-3p, hsa-miR-6878-3p, hsa-miR-4487, hsa-miR-1266-5p, hsa-miR-6853-5p, hsa-miR-130a-3p, hsa-miR-3116, hsa-miR-4279, hsa-miR-204-5p, hsa-miR-877-3p, hsa-miR-548ak, hsa-miR-6834-5p,
hsa-miR-1827, hsa-miR-4753-5p, hsa-miR-6894-5p, hsa-miR-27a-3p, hsa-miR-450b-5p, hsa-miR-920, hsa-miR-1273h-5p, hsa-miR-1251-3p, hsa-miR-548aq-5p, hsa-miR-7152-5p, hsa-miR-4537, hsa-miR-548ae-5p, hsa-miR-924, hsa-miR-4460, hsa-miR-940, hsa-miR-4783-3p, hsa-miR-8071, hsa-miR-4534, hsa-miR-363-5p, hsa-miR-134-5p, hsa-miR-5008-5p, hsa-miR-4469, hsa-miR-676-5p, hsa-miR-375-3p, hsa-miR-3664-3p,
hsa-miR-1273c, hsa-miR-6885-5p, hsa-miR-608, hsa-miR-216a-3p, hsa-miR-4649-3p, hsa-miR-7977, hsa-miR-6832-5p, hsa-miR-4797-5p, hsa-miR-196a-3p, hsa-miR-2355-5p, hsa-miR-323a-3p, hsa-miR-4768-5p, hsa-miR-5007-5p, hsa-let-7b-5p, hsa-miR-4768-3p, hsa-miR-6881-3p, hsa-miR-486-3p, hsa-miR-1909-3p, hsa-miR-3180-3p, hsa-miR-671-5p, hsa-miR-485-5p, hsa-miR-106a-5p, hsa-miR-3689c, hsa-miR-3175, hsa-miR-187-3p,
hsa-miR-21-5p, hsa-miR-3180, hsa-miR-5194, hsa-miR-6884-5p, hsa-miR-4668-5p, hsa-miR-29b-3p, hsa-miR-1304-3p, hsa-miR-1297, hsa-miR-561-5p, hsa-miR-548ab, hsa-miR-6870-5p, hsa-miR-4740-3p, hsa-miR-627-3p, hsa-miR-4756-3p, hsa-miR-6783-3p, hsa-miR-548a-5p, hsa-miR-181a-5p, hsa-miR-1199-3p, hsa-miR-7150, hsa-miR-3975, hsa-miR-1281, hsa-miR-764, hsa-miR-17-3p, hsa-miR-4472, hsa-miR-548b-5p,
hsa-miR-559, hsa-miR-1294, hsa-miR-182-5p, hsa-miR-23a-3p, hsa-miR-6777-5p, hsa-miR-7-1-3p, hsa-miR-24-3p, hsa-miR-8054, hsa-miR-16-5p, hsa-miR-876-3p, hsa-miR-149-5p, hsa-miR-374c-3p, hsa-miR-5590-3p, hsa-miR-193b-5p, hsa-miR-15a-5p, hsa-miR-6855-5p, hsa-miR-6764-5p, hsa-miR-548o-5p, hsa-miR-548ar-5p, hsa-miR-6731-3p, hsa-miR-140-5p, hsa-miR-6792-5p, hsa-miR-5699-5p, hsa-miR-6849-3p, hsa-miR-412-3p,
hsa-miR-6833-3p, hsa-miR-106b-5p, hsa-miR-6766-5p, hsa-miR-619-3p, hsa-miR-125b-5p, hsa-miR-4536-5p, hsa-miR-511-3p, hsa-miR-1237-5p, hsa-miR-371b-5p, hsa-miR-5192, hsa-miR-1305, hsa-miR-7111-3p, hsa-miR-1-3p, hsa-miR-7154-3p, hsa-miR-335-5p, hsa-miR-6851-5p, hsa-miR-1293, hsa-miR-203b-5p, hsa-miR-4784, hsa-miR-135a-5p, hsa-miR-3158-5p, hsa-miR-558, hsa-miR-519d-3p, hsa-miR-548au-5p, hsa-miR-4701-3p,
hsa-miR-4524a-3p, hsa-miR-1307-3p, hsa-miR-3929, hsa-miR-1207-5p, hsa-miR-616-5p, hsa-miR-615-3p, hsa-miR-548l, hsa-miR-766-5p, hsa-miR-6129, hsa-miR-874-5p, hsa-miR-6747-5p, hsa-miR-6883-5p, hsa-miR-1287-3p, hsa-miR-2278, hsa-miR-1321, hsa-miR-23c, hsa-miR-6811-5p, hsa-miR-548c-5p, hsa-miR-3140-5p, hsa-miR-1915-3p, hsa-miR-6814-5p, hsa-miR-93-5p, hsa-miR-744-5p, hsa-miR-126-3p, hsa-miR-3689b-3p,
hsa-miR-3943, hsa-miR-3150b-3p, hsa-miR-6744-3p, hsa-miR-6880-5p, hsa-miR-143-3p, hsa-miR-1225-3p, hsa-miR-3141, hsa-miR-6780a-5p, hsa-miR-548y, hsa-miR-148a-5p, hsa-miR-2116-5p, hsa-miR-4779, hsa-miR-4446-5p, hsa-miR-6864-3p, hsa-miR-4533, hsa-miR-6873-5p, hsa-miR-4447, hsa-miR-6790-3p, hsa-miR-6778-3p, hsa-miR-6785-5p, hsa-miR-4693-3p, hsa-miR-409-3p, hsa-miR-1285-5p, hsa-miR-221-3p, hsa-miR-4488,
hsa-miR-6859-5p, hsa-miR-4777-3p, hsa-miR-6875-3p, hsa-miR-3196, hsa-miR-153-5p, hsa-miR-31-5p, hsa-miR-4455, hsa-miR-663a, hsa-miR-6133, hsa-miR-4300, hsa-miR-939-3p, hsa-miR-4775, hsa-miR-34a-5p, hsa-miR-30c-1-3p, hsa-miR-3646, hsa-miR-6875-5p, hsa-miR-4726-3p, hsa-miR-23b-3p, hsa-miR-637, hsa-miR-1289, hsa-miR-4677-5p, hsa-miR-6878-5p, hsa-miR-26b-5p, hsa-miR-6086, hsa-miR-6869-5p,
hsa-miR-6124, hsa-miR-1245a, hsa-miR-135b-5p, hsa-miR-2467-5p, hsa-miR-518a-5p, hsa-miR-527, hsa-miR-1252-3p, hsa-miR-4726-5p, hsa-miR-6808-5p, hsa-miR-192-5p, hsa-miR-548aw, hsa-miR-5693, hsa-miR-4323, hsa-miR-2467-3p, hsa-miR-4706, hsa-miR-582-3p, hsa-miR-128-3p, hsa-miR-922, hsa-miR-3117-5p, hsa-miR-20a-5p, hsa-miR-548as-5p, hsa-miR-181c-5p, hsa-miR-3135b, hsa-miR-6876-5p, hsa-miR-216a-5p,
hsa-miR-6739-3p, hsa-miR-4516, hsa-miR-6807-5p, hsa-miR-1253, hsa-miR-26a-5p, hsa-miR-130a-5p, hsa-miR-3613-3p, hsa-miR-2276-3p, hsa-miR-374a-5p, hsa-miR-141-5p, hsa-miR-3681-3p, hsa-miR-4640-5p, hsa-miR-181d-3p, hsa-miR-653-5p, hsa-miR-1262, hsa-miR-3188, hsa-miR-6804-5p, hsa-miR-4485-5p, hsa-miR-548k, hsa-miR-625-3p, hsa-miR-122-3p, hsa-miR-548w, hsa-miR-150-5p, hsa-miR-18a-5p, hsa-miR-3689d,
hsa-miR-4757-5p, hsa-miR-875-3p, hsa-miR-6722-3p, hsa-miR-371a-5p, hsa-miR-7851-3p, hsa-miR-3934-5p, hsa-miR-7110-5p, hsa-miR-4468, hsa-miR-6809-3p, hsa-miR-6788-5p, hsa-miR-22-5p, hsa-miR-6842-5p, hsa-miR-4286, hsa-miR-4755-5p, hsa-miR-6867-5p, hsa-miR-4257, hsa-miR-4525, hsa-miR-5088-3p, hsa-miR-6741-5p, hsa-miR-6756-5p, hsa-miR-4728-5p, hsa-miR-642a-5p, hsa-miR-17-5p, hsa-miR-8055, hsa-miR-3672,
hsa-miR-6765-5p, hsa-miR-411-5p, hsa-miR-7-2-3p, hsa-miR-6499-3p, hsa-miR-4638-5p, hsa-miR-1233-3p, hsa-miR-7106-5p, hsa-miR-4722-5p, hsa-miR-6749-3p, hsa-miR-6721-5p, hsa-miR-1200, hsa-miR-3170, hsa-miR-3192-5p, hsa-miR-6821-3p, hsa-miR-30c-2-3p, hsa-miR-3663-3p, hsa-miR-640, hsa-miR-2276-5p, hsa-miR-5197-3p, hsa-miR-548bb-5p, hsa-miR-887-3p, hsa-miR-548ad-5p, hsa-miR-192-3p, hsa-miR-378a-5p, hsa-miR-6852-5p,
hsa-miR-6787-5p, hsa-miR-5703, hsa-miR-3148, hsa-miR-6722-5p, hsa-miR-3198, hsa-miR-3689a-3p, hsa-miR-4273, hsa-miR-15b-5p, hsa-miR-6782-5p, hsa-miR-495-3p, hsa-miR-5688, hsa-miR-1304-5p, hsa-miR-3165, hsa-miR-4708-5p, hsa-miR-5006-3p, hsa-miR-765, hsa-miR-3683, hsa-miR-374b-5p, hsa-miR-3614-5p, hsa-miR-30b-3p, hsa-miR-5787, hsa-miR-450a-5p, hsa-miR-1908-3p, hsa-miR-323a-5p, hsa-miR-548ap-5p,
hsa-miR-7160-5p, hsa-miR-122-5p, hsa-miR-4478, hsa-miR-6890-5p, hsa-miR-125a-5p, hsa-miR-1908-5p, hsa-miR-1251-5p, hsa-miR-6889-5p, hsa-miR-4316, hsa-miR-328-5p, hsa-miR-6130, hsa-miR-4747-5p, hsa-miR-1248, hsa-miR-7111-5p, hsa-miR-145-5p, hsa-miR-3074-5p, hsa-miR-1343-3p, hsa-miR-6736-5p, hsa-miR-3202, hsa-miR-4427, hsa-miR-4697-5p, hsa-miR-4434, hsa-miR-383-3p, hsa-miR-3662, hsa-miR-4428,
hsa-miR-4311, hsa-miR-6716-3p, hsa-miR-4651, hsa-miR-5684, hsa-miR-4465, hsa-miR-6738-5p, hsa-miR-548ay-5p, hsa-miR-4510, hsa-miR-339-5p, hsa-miR-452-5p, hsa-miR-320a-3p, hsa-miR-4786-3p, hsa-miR-4736, hsa-miR-4746-3p, hsa-miR-3658, hsa-miR-4476, hsa-miR-6752-5p, hsa-miR-6779-5p, hsa-miR-4518, hsa-miR-4294, hsa-miR-3178, hsa-miR-20b-5p, hsa-miR-6726-5p, hsa-miR-125a-3p, hsa-miR-562,
hsa-miR-548av-5p, hsa-miR-548j-5p, hsa-miR-99a-5p, hsa-miR-7847-3p, hsa-miR-6840-3p, hsa-miR-1910-5p, hsa-miR-215-5p
